lateral mesodermal cell differentiation
Mus musculus, Gene Ontology annotations

The process in which a relatively unspecialized cell acquires the specialized features of a lateral mesoderm cell.

Identifier: GO:0048371
Synonyms: lateral mesoderm cell differentiation; lateral plate mesoderm cell differentiation; lateral plate mesodermal cell differentiation
Parent terms: is a mesodermal cell differentiation; part of lateral mesoderm formation
Aspect: biological process
Evidence codes: IMP mutant phenotype

Genes annotated directly (2):
- Foxf1 (forkhead box F1): acts upstream of or within, IMP PMID:11124112
- Taf10 (TATA-box binding protein associated factor 10): involved in, IMP (occurs in embryo) PMID:28893950
